Organism: Mus musculus
Source: Enrichr library MGI Mammalian Phenotype 2017
Set type: genes associated with a phenotype

Genes (14):
- Ntrk2 (neurotrophic tyrosine kinase, receptor, type 2)
- Hoxb1 (homeobox B1)
- Heyl (hairy/enhancer-of-split related with YRPW motif-like)
- Ntrk1 (neurotrophic tyrosine kinase, receptor, type 1)
- Ntrk3 (neurotrophic tyrosine kinase, receptor, type 3)
- Gal (galanin and GMAP prepropeptide)
- Nmnat2 (nicotinamide nucleotide adenylyltransferase 2)
- Ntf3 (neurotrophin 3)
- Entpd3 (ectonucleoside triphosphate diphosphohydrolase 3)
- Gdf15 (growth differentiation factor 15)
- Hoxa2 (homeobox A2)
- Ntf5 (neurotrophin 5)
- Bcl2 (B cell leukemia/lymphoma 2)
- Bdnf (brain derived neurotrophic factor)

Set: MP:0000966 decreased sensory neuron number
